Organism: Homo sapiens
Source: Harmonizome dataset COSMIC Cell Line Gene Mutation Profiles
Set type: cell line
Association: gene-cell line associations by mutation of gene in cell line
Measurement: gene mutation by data aggregation

Genes (812):
SLC22A9, THRAP3, CYTH2, ADAM28, DNAH17, GPT, NGFR, ENPP6, PRKCSH, SSR1, AXDND1, GDF6, GART, POFUT2, KAT6B, MARCHF10, KMT2D, POGZ, TTN, MAB21L1, FN1, PKHD1, SCARA5, MOV10L1, TRHDE,
P3H1, APOB, HSF2BP, GIMAP6, C6, PTEN, TMEM62, TULP2, MUC16, DENND4B, PIK3C2G, ADRA1D, AKAP13, CRELD2, COL22A1, VPS16, KCNH2, NOD2, OR2A2, EXD2, ZNF418, IL33R, TAS2R9, ATP13A5, EHBP1L1,
AHNAK, BAIAP3, BMP2K, LGI1, FLG2, ALOXE3, PARS2, NXPE2, DACH1, KRTAP9-2, ELAPOR2, FAT2, PODXL, CAPN8, PRUNE2, SNCAIP, C7, YWHAB, IMPDH1, EPHA10, TACC2, USP25, CAND2, OR2T27, RPA1,
ANKMY1, ABCD3, SLC7A14, CDKAL1, ZNF777, ZNRF4, MED12L, RUNX2, RCN3, OR8D1, DNAH8, KBTBD4, NCKAP1L, PTH, ICAM1, OR1L1, EXD1, ZBTB38, CSNK2A2, PEG10, LMTK2, PRAMEF4, NUP210L, GABRA2, MASP1,
COQ3, SEC16A, PEX7, PLCG2, TEKTL1, TAGLN, ADAP1, KEL, EPB41L4A, SRSF10, ARHGEF25, TECRL, ABCA13, PRPF6, IGSF22, AUH, MYH6, XIRP2, NEURL4, EPHA8, WDR64, VPS4B, CSMD1, KIAA0319, XKR6,
FTO, OR4K15, TRIM66, SESN2, ZNF729, CACNA1S, LRCH2, ADARB1, KCNMA1, SLC22A13, RPN2, ZNF445, TPD52L2, CSMD3, SIGLEC12, KCNH8, HLA-C, MYOM1, POTED, SBNO2, NIFK, KIF21B, MRPS18A, PLEKHA6, TBCD,
ZBP1, ALDH1A2, TPR, OR4F6, ADAMTS4, PLK2, GCNT1, SLC18A3, OR9I1, SYNE2, AFM, TNN, TFCP2, SYCP1, SACK1B, AURKA, PTPRD, MYLK, CCDC110, GRIA1, CYP4B1, NMUR2, CFAP46, NECTIN2, AK2,
PPP1R12A, ZNF521, PHF24, MUC4, INSL6, ADAMDEC1, TM4SF5, LRRC37B, PREX2, TMOD4, HHLA2, NIN, MKI67, CMTM2, FER, KRT17P1, FGF4, CEACAM4, CTNND2, CWC25, GPR179, EPHB2, JMJD1C, ACSF3, LOXL4,
SESN1, ZNF43, BUD31, USP36, RICTOR, TOP1MT, HSH2D, DEFB116, LRRC18, PKDREJ, TRPV4, SLC26A8, STH, OR6K3, PYHIN1, ATP1A4, OR2T12, GGCX, MCU, ZNF44, ST8SIA1, SETD3, TDO2, ZNF423, OR1A2,
RASSF7, FRAS1, VPS72, DNAJB13, OR4D11, AQP4, PAPOLG, CACNA1G, SEMA6B, CRACD, EDC3, BMP3, ANPEP, ELMO3, RND2, SORL1, DNAAF3, EPHX2, CRISPLD2, PDE1C, HNRNPM, NOL6, CDKL3, CHRNA9, NFASC,
CHRM2, MYH11, KDM5A, SRRM2, PITHD1, BRINP3, TSPEAR, LCT, OR10H3, KLHL26, ABLIM1, LY96, EEF1A1, MDH2, ADAM7, TRPV5, B3GALT5, KHDRBS2, MCCC1, MED27, TSR1, RTN4RL2, KRTAP5-2, REL, SIDT1,
SLC13A3, SEMA6A, MYF5, SERPINA9, NR6A1, ATP2B4, TBC1D30, LARP1B, HTR5A, RINT1, NOL4, SETD5, GP6, MICAL2, PDZD2, LIMK1, OR10H1, PSD3, SLC5A8, IPO11, ZNF705G, PEG3, UGT3A2, MYH2, BRD7,
PRKCQ, OR6B3, LCE1F, ALPI, RLIM, ACTRT1, ZFHX3, ARHGAP30, COL6A3, NAV1, TLL2, OR14A16, TFPI, NEFM, SGPP2, TMEM161B, RIPOR1, CIZ1, ABCC11, SLC22A7, ERV3-1, HNRNPUL1, ITIH2, ZNF454, FAM78A,
SLC9A2, SLC26A9, SACK1H, TMC5, MDFI, PEPD, ARPC1B, EPB41L1, SLC17A5, ZNF611, ASIC2, CDHR2, SPATA31D1, RREB1, KDM5D, OR13C8, IGSF1, TRAPPC1, SALL4, PLCB4, WDFY3, FBN3, MIDN, TAS2R31, SIAH3,
NUP155, WWOX, THSD7B, SLCO1B3, PCDH10, RERGL, ADAMTS2, APOBR, TBCCD1, CRHR1, TULP4, CA11, ZNF845, NLGN1, MN1, VIP, PLIN5, MROH2B, OSGEPL1, AASDH, RTN4, ABCC9, NALCN, MXRA5, RUFY4,
FRMD3, MTCL1, ALDH3A2, PHC1, ZDBF2, PCDHA4, NCAM2, ACD, MAPKBP1, CNGB1, PBX1, COL5A3, KDM6B, JCAD, HEPH, ANKRD30A, YAP1, PPP2R2D, PCDHGB4, SLC22A8, ICE1, ZNF100, TWF1, OR52M1, USH2A,
RPAP2, AADACL3, PAPPA2, PTPN23, TAS2R46, WNT4, CDRT4, TMEM63B, MUC12, ZNF98, FAT1, ANKRD35, SEPTIN1, DSCAM, ABCF1, ERO1B, TASOR, CWC27, CACHD1, NTF3, SLCO1B7, ARHGAP44, DPY19L4, DENND5B, SPRN,
KDM3B, PTPRT, SYT13, CTAGE4, TMEM108, SLC51B, PALM2AKAP2, NOS3, NDUFV3, CARD17P, DMXL1, ZNF568, BIRC6, TMEM128, FKBP9, ATP4A, AGRN, SVIL, SBF1, WEE2, KCND1, FAM135A, OR12D2, ZC3HC1, TLN1,
POLR3B, LYZL2, HERC5, EMB, STAC3, OR6Y1, CFHR5, EPPK1, KIR3DL1, FOXS1, ZNF502, KLB, GRK4, UCP1, TAS2R60, CSMD2, AP3D1, CCDC61, NRAP, PAMR1, KIR2DL3, DNAH1, MYH13, COASY, NLRC3,
GARRE1, RABEP2, INPP4A, NRBP2, NDUFA13, PAN2, SETBP1, MITF, ADCY2, EGFR, PTPRJ, G2E3, LILRB1, NACC1, ZNF665, INF2, APOL3, H1-4, SRCAP, OR2AP1, ZNF99, CD81, ACAN, PCLO, ROBO1,
CDH20, ADCY10, UNC13C, HIVEP3, CCDC144A, WWC2, BRINP2, DOCK3, MAN2A2, FAM90A20, NDUFA6, ZIM2, LOXHD1, NOTCH2, HK3, OR5M8, OSBPL1A, AADACL4, PYGO1, PGBD5, LRRK2, ANKRD30B, TLCD5, KPRP, PCDHGA4,
PCDH20, HSPBAP1, USH1C, ADGRF2P, IL6R, BROX, ATP2B2, ERCC5, UGT2B11, RALGAPA2, TDRD5, COPA, OR2M5, SPESP1, SCN11A, HCRTR2, TRPM3, CEP89, ITGAM, PEX3, OR5P3, FBXW4, TJP3, ATP1B4, OR4A15,
RBSN, ZNF69, NLN, ADAMTS20, EPRS1, PKD1, LY75, LOC646870, SOWAHB, ENTPD6, MYH1, COQ6, MYBPH, ZC3H14, WDR87, DNAH6, FAT3, GMNC, COL27A1, ABCC1, ACOT2, TRIM29, TMPRSS7, DKK2, LIPI,
SCGB1A1, TOB2, STK31, PRPS1L1, TNKS, HAO2, DLGAP2, ACOT1, SPEF2, CSF2RB, THSD7A, RNF145, OR1C1, CCR9, CST9, KMT2C, RADIL, DPP4, NFAT5, GSTCD, UTRN, SAGE1, CR1, FRMPD1, PRKACG,
RYR3, DDX18, BRAF, GRM8, TMEM132A, SEMG2, PPP1R26, NCAM1, KLHL38, HTR3A, LAT, GLT8D1, ANKRD55, PSMD13, ANKRD12, GABRB1, OR51V1, P3H4, CEP170B, RGS7BP, ABCA12, SLC26A4, ZFHX4, MTUS2, GABRA1,
FECH, CNTNAP4, SEM1, OR1Q1, KRT36, NFATC2, SGK1, ADAMTS5, MYCBPAP, ATP6V0A4, ZNF208, MTMR8, STC2, APOL5, CHEK2, SLC41A1, FRG2C, OLFML3, ASPM, PCDHA8, COL3A1, POU2AF1, ZNF518B, FADS2, DNAJC10,
LCP2, CALHM1, YLPM1, PLAAT1, TGS1, ZNF623, SERPINA5, MRC2, MAP3K5, KIFC2, RFX6, COL9A2, RABGAP1, CELA3A, FMNL1, SLC18A2, PPM1H, CDK4, CRNN, DYRK2, LTA, KCNK13, WRAP73, ACO1, TBK1,
NBEAL1, AMPH, UBQLN4, TUSC3, BTBD1, CRLF1, ASPHD1, H2BC17, LMO7, PRSS55, GRM6, ALDH5A1, DTL, TOX4, SEC31A, SPATA31D4, ARHGEF4, NID1, NUP214, DEFB112, CNNM1, ZNF479, RAD50, SIGLEC10, FBXL18,
ERC2, KCNU1, CFAP57, NLRP2, ANK3, MACF1, UNC5D, POU2F1, LTF, YIPF3, DCC, FPR1, CDH26, CASP9, NXPE1, CRB1, HYDIN, CNTNAP5, RHBDL1, PKHD1L1, USP17L2, FAM9A, SLFN11, TRPM7, OR2T1,
PTK2B, AOX1, CABYR, SLC6A17, FAM133B, CHST6, COL7A1, PPP4C, BNC1, KIAA1671, SALL3, IFT88, MPP2, IFI44, UBR2, KCNK17, ZC3H13, FIBCD1, NYNRIN, LTBP1, WASHC5, DYNC2H1, STOX1, COL24A1, TENM4,
CLTCL1, FOXD2, PTPRF, SMARCA4, OR56A1, PKD1L3, SLC7A10, FBN1, CAPN9, MELK, ABHD5, ATP1A2, ARNT, FREM1, TAS2R43, BLTP2, MAEL, ARF6, ZNF563, ZNF239, FLG, NACA, CATSPERB, PSAP, ECPAS,
COL4A4, PSG1, KIF1A, C2CD2, CCDC57, PTPRK, VWA5B1, SNX25, NIPSNAP3A, ANKRD18A, PRPH, PARD3, SPIRE2, NOTCH4, CEL, TRIM41, IQSEC2, TTLL4, TMEM63A, URB2, ALPK2, CENPE, CCDC141, TMEM26, PDE11A,
LRRC32, LAMC3, DDX25, ZKSCAN5, OR4M2, DNAH7, SRI, RNF19A, MSH2, TYK2, SYTL2, DUS4L

Gene set: WM793B
The WM793B line was established from skin taken from the primary melanoma of a vertical growth phase lesion taken from the sternum of a patient. (BRENDA Tissue and Enzyme Source Ontology, BTO_0004612)
